GO term: oxidoreductase activity, acting on a sulfur group of donors, NAD(P) as acceptor
Species: Caenorhabditis elegans
Database: Gene Ontology annotations
Description: Catalysis of an oxidation-reduction (redox) reaction in which a sulfur-containing group acts as a hydrogen or electron donor and reduces NAD or NADP.
Identifier: GO:0016668
Synonyms: oxidoreductase activity, acting on NADH or NADPH, disulfide as acceptor; oxidoreductase activity, acting on NADH or NADPH, disulphide as acceptor; oxidoreductase activity, acting on sulphur group of donors, NAD or NADP as acceptor
Parent terms: is a oxidoreductase activity, acting on a sulfur group of donors
Child terms with annotated genes: dihydrolipoyl dehydrogenase (NADH) activity (1); glutathione-disulfide reductase (NADPH) activity (2); protein-disulfide reductase [NAD(P)H] activity (14)
Aspect: molecular function
Evidence codes: IEA electronic annotation

Genes annotated directly: enables, IEA (4):
- dld-1 (Dihydrolipoyl dehydrogenase, mitochondrial)
- gsr-1 (Glutathione reductase, mitochondrial)
- trxr-1 (Thioredoxin reductase 1;thioredoxin-disulfide reductase)
- trxr-2 (putative glutathione reductase 2)

Further genes annotated to more specific terms (12):
- C32D5.8 (protein-disulfide reductase)
- selt-1.1 (Thioredoxin reductase-like selenoprotein T homolog selt-1.1)
- R05H5.3 (protein-disulfide reductase)
- txdc-17 (Thioredoxin domain-containing protein 17)
- png-1 (Peptide-N(4)-(N-acetyl-beta-glucosaminyl)asparagine amidase)
- F17B5.1 (protein-disulfide reductase)
- nxnr-1 (protein-disulfide reductase)
- selt-1.2 (Thioredoxin reductase-like selenoprotein T homolog selt-1.2)
- trx-3 (protein-disulfide reductase)
- C30H6.8 (protein-disulfide reductase)
- T28A11.13 (protein-disulfide reductase)
- T05F1.11 (protein-disulfide reductase)
